Organism: Homo sapiens
Source: miEAA, miRTarBase mature

microRNAs (1):
hsa-miR-18a-5p

microRNA set: FCGR2B
